# 3'-5' exonuclease activity

Organism: Bos taurus
Source: Gene Ontology annotations
Aspect: molecular function
Evidence codes: IBA biological aspect of ancestor; IEA electronic annotation; ISS sequence or structural similarity

Catalysis of the hydrolysis of ester linkages within nucleic acids by removing nucleotide residues from the 3' end.

Genes annotated directly (6):
- APEX1 (apurinic/apyrimidinic endodeoxyribonuclease 1): enables, IEA; ISS
- APLF (aprataxin and PNKP like factor): enables, IEA; ISS
- RAD50 (RAD50 double strand break repair protein): contributes to, IEA
- REXO2 (RNA exonuclease 2): enables, ISS; IEA
- TREX1 (three prime repair exonuclease 1): enables, IEA; ISS
- TRIR (telomerase RNA component interacting RNase): enables, IEA; IBA

Genes annotated directly: enables, IEA (9):
- A0A3Q1LZ38
- EXD1 (exonuclease 3'-5' domain containing 1)
- EXD2 (exonuclease 3'-5' domain containing 2)
- EXD3 (exonuclease 3'-5' domain containing 3)
- EXOSC10 (exosome component 10)
- POLD1 (DNA polymerase delta 1, catalytic subunit)
- POLG (DNA polymerase gamma, catalytic subunit)
- REXO4 (REX4 homolog, 3'-5' exonuclease)
- WRN (WRN RecQ like helicase)

Further genes annotated to more specific terms (35):
CNOT7, TATDN1, CNOT6L, RAD9A, DIS3, LOC785868, DIS3L, CNOT8, MYG1, PNPT1, NME1, TATDN3, POLRMT, PNLDC1, PARN, CNOT2, CNOT6, DIS3L2, APEX2, NME5, PAN2, ISG20, NME7, ERI1, PDE12,
TOE1, ERI3, USB1, NOCT, ERI2, ISG20L2, CNOT1, MRE11, PAN3, SUPV3L1

Identifier: GO:0008408
Synonyms: 3'-5'-exonuclease activity
Parent terms: is a exonuclease activity
Child terms with annotated genes: 3'-5'-RNA exonuclease activity (30); 3'-5'-DNA exonuclease activity (15)
